Relations of Homo sapiens SDCBP2 in curated interaction databases, through Pathway Commons

SDCBP2 interacts with ADAP1 (IntAct/BioGRID) [PMID 25416956]; AKAP17A (IntAct/BioGRID) [PMID 32296183]; AP1M1 (IntAct/BioGRID) [PMID 32296183]; ARF4 (IntAct/BioGRID) [PMID 25416956]; BEND7 (IntAct/BioGRID/HPRD) [PMID 16189514]; C1orf35 (IntAct/BioGRID) [PMID 16189514, 32296183]; CDK15 (BioGRID) [PMID 33961781]; CHCHD1 (IntAct/BioGRID) [PMID 32296183]; CRCT1 (IntAct/BioGRID) [PMID 32296183]; CRY2 (IntAct/BioGRID) [PMID 32296183]; CT45A1 (IntAct/BioGRID) [PMID 32296183]; CT45A10 (IntAct/BioGRID) [PMID 21516116, 25416956, 32296183]; CT45A3 (IntAct/BioGRID) [PMID 21516116, 25416956, 31515488, 32296183]; CT45A5 (IntAct/BioGRID) [PMID 21516116, 25416956, 32296183]; CT45A7 (IntAct) [PMID 31515488]; CTH (IntAct/BioGRID) [PMID 21988832]; DMC1 (IntAct/BioGRID) [PMID 32296183]; DPPA2 (IntAct/BioGRID/HPRD) [PMID 16189514]; EIF1AD (IntAct/BioGRID) [PMID 21516116, 25416956, 32296183]; FAM133A (IntAct/BioGRID) [PMID 25416956, 27107012, 31515488, 32296183]; FAM13C (IntAct/BioGRID) [PMID 25416956]; FAM83A (BioGRID) [PMID 33961781]; FAM9B (IntAct/BioGRID) [PMID 25416956]; FBXO28 (IntAct/BioGRID) [PMID 25416956, 32296183]; GABRA3 (IntAct/BioGRID) [PMID 21988832].
SDCBP2 interacts with HSBP1 (IntAct/BioGRID) [PMID 32296183]; JAG1 (IntAct) [PMID 11102519]; KRT2 (IntAct) [PMID 11102519]; LGALS14 (IntAct/BioGRID) [PMID 25416956]; LGALS2 (IntAct/BioGRID) [PMID 25416956, 31515488, 32296183]; LYAR (IntAct/BioGRID) [PMID 25416956, 31515488, 32296183]; MED4 (IntAct/BioGRID) [PMID 27107012]; NFASC (HPRD) [PMID 11152476]; NFU1 (IntAct/BioGRID) [PMID 32296183]; NKAPD1 (IntAct/BioGRID) [PMID 25416956, 32296183]; NOP56 (IntAct/BioGRID) [PMID 32296183]; NPM2 (IntAct/BioGRID) [PMID 25416956, 31515488]; NRXN1 (HPRD) [PMID 11152476]; NUF2 (IntAct/BioGRID) [PMID 21988832]; PAFAH1B3 (IntAct/BioGRID/HPRD) [PMID 16189514, 31515488, 32296183]; PDCD6IP (IntAct/BioGRID) [PMID 35044719, 37100772]; PHC1 (IntAct/BioGRID) [PMID 32296183]; PRM2 (IntAct/BioGRID) [PMID 32296183]; PRPF38A (IntAct/BioGRID) [PMID 25416956, 31515488, 32296183]; PRPF40A (IntAct/BioGRID) [PMID 21516116, 25416956, 31515488, 32296183]; PRR13 (IntAct/BioGRID/HPRD) [PMID 16189514, 25416956, 32296183]; PTMS (IntAct/BioGRID) [PMID 25416956, 31515488]; RAB9A (BioGRID) [PMID 35831314]; RNF111 (BioGRID) [PMID 32296183]; RNPS1 (IntAct/BioGRID) [PMID 25416956, 31515488, 32296183].
SDCBP2 interacts with RPL22 (IntAct/BioGRID) [PMID 27107012, 32296183]; RPL22L1 (IntAct/BioGRID) [PMID 32296183]; RPL41 (IntAct/BioGRID) [PMID 32296183]; SDCBP (HPRD) [PMID 11152476]; SEC23A (IntAct/BioGRID) [PMID 21988832]; SREK1IP1 (IntAct/BioGRID) [PMID 25416956, 32296183]; SYT17 (IntAct/BioGRID) [PMID 32296183]; TANK (IntAct/BioGRID) [PMID 30561431]; TCP11L1 (IntAct/BioGRID) [PMID 32296183]; TDO2 (IntAct/BioGRID) [PMID 25416956, 31515488]; THAP6 (IntAct/BioGRID) [PMID 21988832]; TIFA (IntAct/BioGRID/HPRD) [PMID 16189514, 25416956, 27107012]; TM4SF1 (IntAct/HPRD) [PMID 11102519]; TNNT1 (IntAct/BioGRID) [PMID 32296183]; TNP1 (IntAct/BioGRID) [PMID 25416956, 31515488]; TRAF1 (IntAct/BioGRID) [PMID 27107012]; UST (HPRD) [PMID 16189514]; VAX1 (IntAct/BioGRID) [PMID 32296183]; VPS25 (IntAct/BioGRID) [PMID 32296183]; YTHDC1 (IntAct/BioGRID) [PMID 25416956, 31515488, 32296183]; ZCCHC10 (IntAct/BioGRID) [PMID 25416956, 31515488]; ZCCHC17 (IntAct/BioGRID/HPRD) [PMID 16189514, 21516116, 25416956, 32296183]; ZNF581 (IntAct/BioGRID) [PMID 25416956]; ZRSR2 (IntAct/BioGRID) [PMID 25416956, 31515488, 32296183].